Structure: hypothalamus periventricular region
Species: Mus musculus
Database: Alliance of Genome Resources curated wild-type expression
Identifier: EMAPA:36774
Parent terms: part of hypothalamus
Child terms with annotated genes: hypothalamus subparaventricular zone (2); anteroventral periventricular nucleus (1)
Aspect: anatomical structure

Genes expressed here (6):
- Oxt (oxytocin): (TS28, immunohistochemistry) PMID:33990685
- Lingo1 (leucine rich repeat and Ig domain containing 1): (TS28, immunohistochemistry) PMID:18186492
- Sv2a (synaptic vesicle glycoprotein 2a): (TS28, immunohistochemistry) PMID:23937191
- Kiss1 (KiSS-1 metastasis-suppressor): (TS28, knock-in reporter) PMID:21914775
- Avp (arginine vasopressin): (TS28, immunohistochemistry) PMID:33990685
- Flt3 (FMS-like tyrosine kinase 3): (TS28, RNA in situ) PMID:7917833

Further genes annotated to more specific terms (3):
Lsamp, Npy1r, Npy2r
